Organism: Arabidopsis thaliana
Source: Gene Ontology annotations
Aspect: biological process
Evidence codes: IGI genetic interaction; IMP mutant phenotype

Genes annotated directly (8):
- GAUT10 (galacturonosyltransferase 10): acts upstream of or within, IGI with GAUT11 PMID:34890462
- QUA3 (S-adenosyl-L-methionine-dependent methyltransferases superfamily protein): acts upstream of or within, IMP PMID:21725030
- UGD2 (UDP-glucose 6-dehydrogenase family protein): acts upstream of or within, IGI with UGD3 PMID:21949134
- AVP1 (Inorganic H pyrophosphatase family protein): acts upstream of or within, IMP PMID:29691313
- PPa2 (pyrophosphorylase 2): acts upstream of or within, IGI with AVP1 PMID:29691313
- GAUT11 (galacturonosyltransferase 11): acts upstream of or within, IGI with GAUT10 PMID:34890462
- AT3G26610 (Pectin lyase-like superfamily protein): acts upstream of or within, IMP PMID:24681615
- UGD3 (UDP-glucose 6-dehydrogenase family protein): acts upstream of or within, IGI with AT3G29630 PMID:21949134

Further genes annotated to more specific terms (22):
AtkdsA1 MSR1 EPC1 AT2G32580 IRX14 AT1G28240 AT5G15740 GAUT14 TSD2 GAUT13 GAUT1 RWP1 MSR2 RGXT2 IRX3 QUA1 AT3G26370 GAUT2 MGP4 ATKDSA2 RGXT3 RGXT1

GO term: cell wall pectin metabolic process
The chemical reactions and pathways involving pectin, a polymer containing a backbone of alpha-1,4-linked D-galacturonic acid residues, as part of the organization and biogenesis of the cell wall.
Identifier: GO:0052546
Synonyms: cell wall pectin metabolism; cellulose and pectin-containing cell wall pectin metabolic process; pectin metabolism during cell wall biogenesis; plant-type cell wall pectin metabolic process
Parent terms: is a pectin metabolic process; part of plant-type cell wall organization
Child terms with annotated genes: rhamnogalacturonan I metabolic process (6); cell wall pectin biosynthetic process (17)
